F13B (Homo sapiens): relations recorded in curated interaction databases

F13B interacts with A2M (IntAct) [PMID 31159152]; ALB (IntAct) [PMID 31159152]; C1QC (IntAct) [PMID 31159152]; C3 (IntAct) [PMID 31159152]; F13A1 (BioGRID/HPRD) [PMID 2491853, 8905624]; FGA (IntAct) [PMID 31159152]; FGB (IntAct) [PMID 31159152]; FGG (IntAct/BioGRID/HPRD) [PMID 8756701, 31159152]; IGHA1 (IntAct) [PMID 31159152]; IGHG1 (IntAct) [PMID 31159152]; IGKC (IntAct) [PMID 31159152]; TF (IntAct) [PMID 31159152].
F13B is in a complex with F13A1 (IntAct) [PMID 12524220, 14681455, 27363989].